Organism: Sus scrofa
Source: Gene Ontology annotations
Aspect: biological process
Evidence codes: IBA biological aspect of ancestor; IEA electronic annotation

Genes annotated directly (4):
- RPE (ribulose-5-phosphate-3-epimerase): involved in, IBA
- RPIA (ribose 5-phosphate isomerase A): involved in, IEA; IBA
- SHPK (sedoheptulokinase): involved in, IBA; IEA
- TALDO1 (transaldolase 1): involved in, IBA

GO term: pentose-phosphate shunt, non-oxidative branch
The branch of the pentose-phosphate shunt which does not involve oxidation reactions. It comprises a series of sugar phosphate interconversions, starting with ribulose 5-P and producing fructose 6-P and glyceraldehyde 3-P.
Identifier: GO:0009052
Synonyms: pentose phosphate pathway, non-oxidative branch; pentose phosphate shunt, non-oxidative branch; pentose-phosphate pathway, non-oxidative branch
Parent terms: is a generation of precursor metabolites and energy; is a glyceraldehyde-3-phosphate metabolic process; part of pentose-phosphate shunt
